Organism: Homo sapiens
Source: TFLink, small- and large-scale evidence (part 1 of 2)

Targets (6996):
TSSK6, RALA, TMEM62, RCAN1, CEP295, CDK1, HHIP, BRAF, NPW, HMGN3, PDE4A, TFB1M, CYP4V2, CEBPZ, CACYBP, FCF1, TAF13, MYSM1, PGAP2, ZBTB40, TIPE1, NCK1, USP53, DNHD1, INTS9,
NDFIP1, PCK1, MAPK1, CCDC126, TATDN2, ZNF44, DDX21, DNAAF11, RAD54L, TRIM67, SMAD5, ADPRM, ZNF19, AFG2B, KDSR, LMBR1L, SIRT3, MRPL24, CDK13, DESI1, DGKQ, INKA2, TMEM245, C2, CD207,
EIF1, CRYAB, CYTH2, LRRC40, ENHO, FGFR1OP2, SAE1, LTK, FBRS, IDH3G, WASF2, UBR2, ZNF276, ZCCHC14, MCPH1, CSTF2, SNX17, MAFA, SLC25A20, CACNB3, ISG20L2, RMND1, COXFA4, API5, MCAM,
PPP1R11, BCL2L2, WDR47, ERVFRD-1, RRM1, CXCL2, CD164, UEVLD, DPH5, HJV, CLK1, DYRK4, IRF9, PAMR1, YIPF7, ATP5MG, LRRC41, VAMP4, C3orf85, FZD3, HSD17B6, CD55, ECE1, KANSL3, FAM228B,
BNIP1, MINK1, CDC16, ELP2, RPS13, TBPL1, PHF1, ZFPL1, TAFAZZIN, CCDC50, TM2D1, ERMARD, ARGLU1, FNDC8, PPP2R5E, SLC25A36, NDUFA7, STK26, CXCL3, YY1AP1, TMEM126A, FA2H, ZNF516, NAGK, TRUB2,
FRG1, KLHL32, DUSP21, FAXDC2, IL9R, CBY1, TAF5L, SPRY2, PRR14, FTL, TBC1D10A, TRDC, FLNA, CCL25, RBM15B, CCDC57, RCC2, ANAPC15, LEPROT, H6PD, FGFRL1, PRRC1, RUNDC1, ABHD11, TEAD1,
UBE4B, TSFM, KCTD21, RAC3, IFT140, PLPPR2, PLXNA2, DYNLL1, ERFL, DEF8, PELI1, VWA5A, OPA1, STAG2, ARHGAP28, OSBPL6, CERCAM, SCML2, LRP12, HARS1, SMCO4, MAP3K7, MCMBP, HNRNPAB, SMPD1,
RGL1, CCDC97, TMEM201, PDCD6IP, ABHD14A-ACY1, CCND2, ANKRD39, VNN1, MAX, IFT46, ARL5A, MOSPD3, MAGEF1, ATR, SDHAF1, DIP2B, ETV2, SLC18B1, PTPMT1, DLX2, DBF4, SLCO1A2, SDHAF2, TOMM34, PEX13,
KCTD19, ACTR10, LRCH4, BNIP2, PALM3, IER3, ZNF20, TXNDC2, MED20, YJU2, ADD2, DMAC2L, CDC45, SPPL3, HMOX2, MTFR2, GORASP2, ZFYVE9, BMP1, SNIP1, ACOX2, CANT1, RHOT1, LRRIQ3, RBM4,
CKAP5, GATC, ZNF524, PPP3CC, UVRAG, LTBP4, TOB2, MRPS12, RAN, CFAP210, MSH6, FBXO42, BBS4, AK4, TMEM267, RBSN, FOXL2, MCFD2, SKIC2, LARP4B, CCNB1, NOP10, NMU, NIP7, EFNB2,
DHX8, APOBEC3D, ARSH, CCNE1, MNX1, STARD7, TARS1, IARS1, POU2F1, SEC14L4, RHBDD1, AMD1, KANTR, FBXW11, ZBED11, SCAP, MLEC, DROSHA, SDF4, TTLL11, FASTKD3, NFRKB, MACROD1, SIRT1, ADAMTS4,
SLC4A1AP, BPTF, FPGT, APPL1, TEP1, RAB5A, NAPEPLD, CCDC116, DNM2, SLC9A6, FUCA2, PRXL2B, PNCK, DOCK7, APC, AGPAT1, ITGAV, CCP110, GEN1, MAGOHB, FOXN4, SLC38A6, DHRS3, LLGL2, CSNK1E,
TAF8, B9D1, AHSA2P, C2CD2, PRPSAP1, KICS2, HIGD2B, RTEL1-TNFRSF6B, ADGRL1, NCOA1, DCLRE1B, HJURP, THEM6, PLPBP, SMIM13, NENF, COPS2, KLK13, COQ5, UFD1, ZNF557, MUC4, ZNF440, BLVRB, FYB2,
PRKACA, SACM1L, MRPL16, HSF2BP, STARD9, SPATA1, STPG1, RBM12B, BTNL8, TNRC6A, SBNO2, RPL19, TANGO2, HES2, KIAA0825, DDX1, PYURF, PRRT1, BCL9L, RAB34, TMEM165, EHD2, FBXL19, TMPPE, ZNF740,
ZNF268, BLTP3A, NECAB3, DNAJB11, HES4, SLC25A42, ZDHHC5, PSMD3, PPM1L, ANKRD31, RAD23A, DHX15, NFKBIA, IKZF1, KHK, KIF2C, GAL3ST4, THEM4, DYNC2H1, DDR1, RFESD, FCHO2, NCOA7, NDUFB3, PIK3CG,
CCDC85B, RCHY1, VMP1, ADGRD1, MIEF2, METTL6, ZDHHC13, GVQW3, RASSF4, USP54, ANKS6, ZNF670-ZNF695, GCHFR, PSME3IP1, SUPT6H, PAIP2, PCNT, CCL27, C15orf61, CNIH3, UBAP2, PTBP2, SH3YL1, WDR43, CAGE1,
PSMC3IP, GOLPH3, TNFRSF19, TRIM24, LIPH, METTL27, FASTKD4, SIL1, SLC7A6, SIDT2, WDR76, PRELID3B, USP4, TRAF5, SLC33A1, PLEKHA8, KRIT1, WWC2, CCDC169, COL9A1, MATCAP2, NCKAP5L, CASP3, COXFA4L2, UBE2R2,
ZEB1, INO80, VMA12, KIAA0513, DBF4B, ALG5, SLC39A3, RBM45, CHIC2, CCNF, STAP2, PSMC6, RUBCN, COX18, SREK1IP1, BORCS5, HMGN1, TRAK2, DNA2, DGCR2, PRAME, CHD8, FUZ, SNAPC3, PAFAH1B2,
EPC2, NFKB2, HSD17B11, RPL22L1, TCEANC, TIMM50, CCDC43, IRF2BP2, SP4, C1orf53, C9orf40, TRMO, ATP2B1, RAB9A, CAP1, TRAF2, DNM1L, ZNF182, KRT10, ARL5B, IDH1, SLC19A1, MARCHF6, ZNF215, NCLN,
GZF1, TRPV2, TNNC2, CAPN10, EPOR, ZBTB43, ILF3, PSMB2, AFG3L2, SYN1, CUL7, SRRT, NSG1, TRMT1L, DNAJC10, ARF6, MTR, SLX4IP, ASB1, BBX, CASP6, PIGQ, ALG9, FBXL12, HOMEZ,
ZNF18, HILPDA, TCEAL8, SEMA5B, ZNF280C, MYD88, DDB1, TRIM37, GPR146, TRAPPC2B, JOSD2, PRELID3A, NDRG2, RAI14, RBMXL1, ICAM2, MRPL2, C1orf232, EEF1B2, GPR21, OTUD6B, SMARCA4, CYBC1, CDK4, FAM117B,
DNAJB14, WDR38, AP3B2, SYT7, CEP192, SREBF1, MRPL3, POLR3A, UBE2D4, DUS1L, ZNF106, ZNF501, CD2BP2, HYAL2, ZNF263, BRIX1, WDR37, RAP1B, ABHD16A, REXO1, IGLV2-33, MAFK, TRIM63, PRKAA1, CLEC16A,
RABGAP1L, HSD17B10, SERINC5, ZNF764, DUSP5, PIERCE2, CLNS1A, ANKRD63, G6PC3, SSBP1, CTNNBIP1, UBE2L6, DDI2, GPRC5A, TOP2B, CERS2, WDFY3, PSMA1, GJD4, ATOSB, DUSP10, SYCN, CFAP36, MYLK4, CILK1,
SGK3, PPP1R12A, KLHL22, TAB3, CLCF1, MTF2, KATNAL1, GOLIM4, CCDC107, KCNQ4, SGF29, NTPCR, CUX1, TXNDC11, QTMAN, ZNF746, FLOT1, PREX1, MSL3, IL6, COPS6, QSER1, TRMT5, NSD3, STRN3,
POLB, B3GALT6, TOMM22, CALU, CPSF4, RNF157, NUDT6, COPS5, STAG1, QPRT, CFAP61, KCNJ8, NACC1, EVI5, FBXO11, WDR5B, RPS3A, P4HB, SLC25A40, SYCP2, COG4, RNF151, TPRG1L, KIF9, NUDT4B,
KBTBD6, ANAPC2, CNGA4, SKI, MAP4K4, URB1, G6PD, TTLL1, VPS41, DPAGT1, MYL12A, NR1D1, PRIMPOL, UTP6, POLR2L, RECQL4, NUDT3, SMCO1, USP3, LRRC71, CFAP58, RPL18A, MAP3K4, EHD1, RNF32,
BECN1, PPIG, AP4B1, SMCHD1, CFAP298, ATP2A3, SUGP1, NQO1, WARS1, CCDC167, FKBP9, MKKS, PROKR1, DOLK, POP7, DEDD, FARP2, RPL21, CNOT6, RAP2B, APBB3, UPP1, IFT20, NELFCD, THBS3,
TTC9C, PPIL4, TMEM38A, NDUFB10, HDDC2, NACA, RRP1, MAP4K2, GATM, TDP2, SLC4A8, PSMB1, LSM6, MORN2, TTC19, CIAO1, ZC3H10, ALKBH2, EMG1, BCL10, TRAJ40, SLC25A53, HNF4A, ADGRB3, CALR,
IFT56, TNFAIP2, KEL, ZMYND11, SLC22A11, CDHR3, SNAPC5, TMEM37, DRC8, INTS4, PTCD2, ATRN, CHST2, ADGRG1, SLC7A6OS, RTF2, GCN1, XRCC2, C3orf86P, RSPH4A, COPB2, PHB2, FEM1B, KCNH4, RBM34,
SIX5, DNM1, TMEM223, UNC5B, PRR11, LGALS12, MSMP, MPC1, NFATC2, USP51, WDR31, B2M, TMEM68, VWDE, ANKRD24, PLD3, MRPL9, H2BC12, ERLIN2, XPO7, VMAC, LYSMD3, H2BC5, SCRT1, PA2G4,
CTCF, TMEM135, SEPHS2, SYF2, STMP1, SLK, PURB, MRPL54, ARSG, ATP10D, ALDH5A1, NT5C2, ARMC1, TMEM131L, CFAP43, KCTD11, ABCA10, CRTC1, TLCD1, TIGD5, UBE2J1, DMGDH, TRIM56, TINAGL1, KDM3B,
H2BC15, ELP1, STRIP1, JMJD1C, GADD45GIP1, ARHGAP21, ANGPTL6, ANKRD12, ZNF616, CRADD, TPD52L2, TRIM29, UMPS, ATG2B, MYO19, CLN8, KMT2B, SOCS7, KCNH8, ZCCHC3, PARP3, KCTD6, RAPGEF6, NR4A2, ACOT13,
RNF19B, TUBB4B, C8orf44, TUT4, USP2, CTDNEP1, FAM110A, CROT, STX16, TBCCD1, UHRF2, BAHD1, TRPM7, ZNF778, AFDN, PLCXD2, DDX6, RBM22, UQCC5, PES1, NAA38, CALM1, CCDC71, ADCK1, NAP1L4,
DDHD1, FAM222B, PSMA3, IFT57, SLC25A21, TBC1D20, SNRNP25, SPRING, LBX2, MPHOSPH10, DEPDC1, NXF1, SH3BP5L, IFI16, LRRC3C, RHCE, ILF2, ABCF2, PAK1IP1, TSPOAP1, REEP4, CHAF1A, FBXO27, CDC40, ZNF766,
EIF5B, RPIA, EXOSC3, MGRN1, CHMP2A, KYAT3, PLEKHG4, TMEM116, RCAN3, IFT70B, MTDH, CENPS-CORT, BAG4, MAK, S100A6, KRTCAP3, MSH4, E2F6, GALNTL5, RBL2, PLCD3, FAM89B, RNF217, SYAP1, HTT,
QNG1, AGPAT4, VPS9D1, MMP15, PHOSPHO2, YTHDF1, FAM20B, AHNAK, FBXW5, ROR2, PSMC3, CIAO2A, CYREN, PSMD5, ZNRF3, TEX22, ATL2, ECM1, MRPS18A, DSTYK, NPTXR, ZBTB37, KANK2, SIAH1, ATP5PD,
ORMDL1, CDK17, KAT6A, PHETA1, LHFPL2, ZNF180, VPS36, TBX10, MRPS11, PFDN1, IL6ST, CNOT12, TUBA1C, C6orf47, WDR3, MAP3K1, AHNAK2, TTC7A, LYPLA2, SZRD1, APRT, TNKS2, TMEM143, KIF1C, HSPA13,
GDPD1, DCUN1D2, PABPC4, CISD1, ZNF691, LMLN, CSK, IL1R1, NRDC, MRPS34, FANCA, MIS18A, TNRC18, CCDC93, ISL2, LRRC8A, SLC38A1, CARD8, CDC123, FAM8A1, KLHL17, MED18, TMEM59, RBM43, CCDC70,
OGG1, DPH7, WDR81, TRIP13, TFDP1, MTO1, MTHFD1L, MS4A3, ZNF33A, OR10AD1, RBM17, SOX5, SPAG17, ZNF675, ASB6, MKRN1, PRMT5, H2AC12, CD300LG, ASB7, MCL1, MYBBP1A, TBK1, SLIRP, GAPVD1,
MRPL12, DHX35, ABCC5, SEPTIN12, DDX46, GBA1, ARL14EPL, H2AC21, THAP7, CNTRL, ARHGAP45, PLLP, TOP6BL, PABIR1, ZBTB8A, PXMP2, HAVCR2, ETV1, ADNP, ZNF674, PRRT2, AZI2, SLC44A1, GPN3, ANKRD62,
AGPAT5, OMA1, TRAJ22, RIMOC1, FUBP1, RNF125, TIMMDC1, DSG2, ERBIN, PER3, RAD51AP1, IMMP1L, CYP2R1, MRPL38, TSNAX-DISC1, ACO2, PLXND1, TXN, YES1, CORO1B, TRIAP1, ZFAT, CDCA8, WDR91, GMCL1,
RFX3, LSM5, PIGV, SCAI, GLUL, SLC45A4, KDM6B, PHRF1, HERC1, EGLN3, WRNIP1, ZNF507, MYH10, MAD1L1, ST6GALNAC1, COA5, BOD1L1, ZNF512, PPP5D1P, EFNA4, EEIG2, ZNF589, TMEM179B, SCAND3, SPATA24,
PAK1, SYCE3, PPP4C, PGC, ANGEL1, GATAD1, CHMP1A, PLCL1, MIDEAS, CORO1C, ZNF239, BRSK1, TMEM260, RCBTB2, FAM234A, MBOAT1, NDUFB1, PPARD, CTH, PIGC, COCH, USP35, NNMT, TF, HNRNPA3,
RPL34, SON, ADARB1, PPME1, ZSCAN2, ATXN7L3B, RAB27A, TSPAN13, FLT3LG, CTSC, XPO1, POLR2B, ZNF518B, MIDN, SPATA46, ATP8A2, ZNF487, RSF1, RFX7, PRDX2, NET1, MRPL20, EXOC3L1, GPR176, AP3S1,
ECT2, PATL2, SLC26A6, BLOC1S4, CIAO2B, STAP1, PCSK7, PDAP1, HOXB3, PCBP4, DVL2, RFXANK, C5orf47, DUSP11, ZNF852, HYCC2, IL23A, DLX1, SNAP23, SLC29A3, MDH2, NUCB2, SMG8, AP5M1, SRP14,
CEP83, KIFC3, YME1L1, EDF1, FKBPL, E2F2, TRABD2A, AIP, ME1, ANKRD46, CCDC74B, PIGB, KIF11, ZNF7, ADGRE3, LRP11, NOL12, GSTO1, CEBPZOS, TKFC, NEK4, SFTA2, MLLT10, IL5RA, STEAP3,
MYO18B, PPIB, STOM, ATP5MC3, NCBP2, ATP1B3, CFAP410, MAGEA8, SAR1A, PRKDC, NMT1, TOLLIP, FBXO31, KDELR3, PIK3C2A, FRAT1, PDCL, KATNAL2, XPO6, RIF1, TMED5, NOC4L, PITX1, PPFIA3, SP7,
LRRC58, FAM131A, STAT5B, IL2RB, PPP2R3C, HPS5, CEP250, LDHA, SHROOM1, PWP1, NDUFV2, ERCC6, ERV3-1, SLC25A6, YWHAG, POLH, HSPG2, PDXK, ADH5, SQLE, SLC9A2, KAZALD1, DUSP12, GPNMB, FERMT3,
C18orf54, CDS1, HSD3B7, ENY2, PI4K2B, ITFG1, DCSTAMP, ILKAP, DUS3L, ERCC8, GP1BB, ANXA11, OSBP, CASS4, DYRK1A, OXA1L, BSG, RNF130, CHMP3, DRC11L, P2RX7, NR0B2, TM9SF4, TOP1, ZNF511-PRAP1,
MRPS21, COMMD2, AIMP2, GTSF1, C6orf52, PRKRA, PXT1, C19orf25, ALKBH7, PICALM, FAM199X, CYP26A1, VANGL2, KCNH2, KIAA0319L, DDX47, SYS1-DBNDD2, CFAP251, CTNNB1, ZNF189, ZDHHC7, CSE1L, CCDC8, SLC25A13, ZNF200,
KLHL11, C2orf42, PCM1, CCDC69, PIAS4, KLHL18, TMCC3, ANP32B, ARHGAP23, KCTD16, TMCO4, ANO8, BPNT2, HAUS4, GEMIN7, HDGFL2, OSR2, OXSR1, EFNA3, CCNG1, SOCS1, PTAR1, TSPAN3, TNFRSF1B, ZHX1-C8orf76,
CASP2, ZNF709, DTWD1, PRIM1, UBQLN1, ZBED1, ATXN2, C19orf84, LENG8, TYW3, RPS27L, CEBPA, TMEM69, GNPDA1, GPR156, LCORL, NIBAN1, MAP1S, CFH, DRAM1, TUBA1B, ARL3, BLOC1S6, NUTM1, C11orf65,
YAE1, GTPBP2, ERI1, MANBAL, TAF11, OSER1, ACSL6, SPECC1L, C9, ZNF696, UNKL, CARHSP1, GTF2H4, GLT8D2, CCNE2, DIMT1, HNRNPUL1, FKBP3, FAN1, ELAC2, PURG, SPATA12, CDA, ING2, ZNF562,
UCHL5, RNF215, SSU72, RREB1, ID2, BAG2, IGLL1, AQP10, UBA6, SENP1, RAB11B, HACL1, KXD1, SNTB2, ME2, TIMM9, SMARCD3, LSM11, RASIP1, MPC2, ASRGL1, MAPK1IP1L, LGALS1, DHRS11, PRPS1,
FUBP3, JMJD8, VPS29, GOLT1A, OSBPL8, DNAJC1, RNF44, GTF2E2, TRIM52, ZBTB41, SNRPA1, IRF2BPL, HLA-DMA, BLTP2, TNS3, CARNMT1, KIAA0040, JOSD1, ERCC1, CD69, TRPT1, TXNDC16, ARID1A, PIGW, CPNE8,
DNAJB9, KCNG1, CHTF8, TRPC4AP, ZNF281, CAPN7, GTF3C4, CHMP2B, PHGDH, PLEC, SFR1, UBE2V2, NFIL3, SH3BGR, RSBN1L, CUL2, CDK5R1, POR, SLC1A5, TIPRL, ZNF816, RHBDL1, TICAM1, F2RL3, ZFP62,
TRIB3, KLHL27, ELOA, FANCG, ZNF718, ZNF142, ZNF517, CFAP96, DPY19L4, KPNA3, TASOR, FER, ATG2A, UBQLN2, GPSM3, NBPF11, SNAPC4, CEBPB, PARP12, ACKR2, PCID2, LATS1, SART1, RDH13, AASDH,
ZNF326, UBC, RAB31, MRPL43, NFIX, ERCC3, CRLF3, DNAH2, SGMS1, HSPBAP1, ERO1B, PPARGC1B, NAPRT, TIA1, CERT1, KIAA1191, NAA11, KLF3, TMEM33, BAG3, PDHX, ZNF641, POLR3D, BUB1, BRI3,
RNASE4, EML2, TFIP11, ST20, SMIM11, CTDSP2, SFT2D2, HMBOX1, GPKOW, SF3B5, RTCA, PLEKHA6, USP20, CNPPD1, GTPBP3, FUT1, FZD1, FCHSD2, RIC1, PDCD2, PINX1, SIK3, DNAJB1, KIF20B, FBXO22,
CLK3, CPEB1, FOXD3, ATP8B3, MCEE, USP39, KIAA0753, GLB1, CDC37L1, RPP40, CHRNA5, ENKUR, SAYSD1, CCT6A, ZSWIM8, CABLES2, PSMG1, PEX12, B4GALT3, SCO2, CCDC121, HSPE1, GRIN3B, ELF3, RPRD1A,
BLZF1, POMT1, L3HYPDH, ACVR1B, CDKN1A, KLHDC8B, LMBRD2, SPINDOC, KIF15, SNRK, C11orf21, NSFL1C, BBS1, IL4I1, PTMS, ACTR1B, ZNF280A, ZNF75A, ABCD1, DAB1, ACAD9, MTCH2, AZU1, ZNF629, ADAP2,
SRP19, CCNB3, AGPAT3, H3-3A, SLC2A13, PDS5A, FAM120A, B3GLCT, KIFC1, IGF2R, BAMBI, NRXN2, GOLGA3, ERI2, EEIG1, RAB22A, ATP6AP2, ADAMTS6, RPS18, LIN54, PIGP, ZNRD2, RPS10-NUDT3, SYK, NOA1,
EAF2, DPF2, PTGES2, WDR27, TGOLN2, SCLT1, CTDP1, CREB3L3, LONP2, GTF3C6, DCP1B, ZNF597, PGGT1B, MED17, ADCY7, SYNJ1, MLLT6, GUF1, UBE2F, SEPHS1, UXT, SPACA5, TTC38, CABIN1, SYNJ2,
UBXN10, DLG5, MAPK8IP3, TIMM8B, CENPO, SNRPB2, POLE3, POLI, PRR12, TRGV3, CAT, H2BC11, NAA60, GIPC1, CENPK, KCNG3, PDGFRB, CTSS, USP1, DAAM1, HSPA5, ZSWIM1, EFR3A, FAM174A, PRDX5,
KLHL41, PUM1, IL22RA2, ZNF655, NELFB, EBAG9, PIP5KL1, ATF4, SUPV3L1, CHD9, GDF15, ESYT1, KIAA1143, ANKRD13C, RPL5, GNB1L, ORC3, BAHCC1, APOO, ART5, UBXN11, ENPP3, EPRS1, PRC1, SARAF,
PRDX1, SERPINB1, USP9X, DDX18, MYO1D, PBK, SLC23A1, OSBP2, PIEZO1, CDK7, RAP2C, ZFTA, COPZ1, SKIL, CPT2, LYSMD1, RNF103, IL1A, ANKRD50, FANCL, CRBN, FGD4, LNPEP, BTG1, XRCC6,
OCIAD1, JRK, CWF19L1, MCOLN1, MRTFA, RYK, CCDC92, MRPL15, LCP2, MGAT5, MAPK7, SDHB, XYLB, NIPAL3, ZNF394, STAT3, ARHGAP18, RPS10, HAUS1, SESN1, RALGAPA2, XPC, BEND3, PCGF5, FKBP15,
MTMR4, THUMPD2, PLIN5, MOB3C, HSF4, MINDY3, MPPE1, NDUFAF3, UBE2D2, LRR1, ATP6V1E1, CC2D1A, PHKB, PPAN, SLC75A1, RAB10, KMT2E, GIMAP8, GPATCH8, THAP1, EDRF1, DERL1, NEK7, H1-0, CENPF,
TRIP6, EMC6, DCAKD, TTC3, PIK3C2B, CMTR1, DARS2, RHOT2, POLR1F, SLC25A32, NID2, PCBP1, ARHGEF15, CTU2, DCTPP1, SNAPIN, ZNF567, ALKBH4, PGPEP1, NEK8, ZNF678, HIBADH, PLD1, NR2C2, ADORA2B,
PANX1, NHSL3, ZBTB5, GNAI2, WASL, GTPBP1, CCNJ, DNAJC11, TIGD2, NME6, CRIPT, RTN4, GAK, COLGALT2, HNRNPM, SUV39H2, GJB5, SLC14A1, CAB39L, UBASH3A, ACADS, TREX1, VDAC2, PRMT3, TIMM21,
COX8A, GPS2, KDM7A, TNIP1, E2F5, ZNF197, PKN2, PDLIM5, UBIAD1, CYP51A1, CD99L2, ZNF493, PEX39, SLC2A1, SFT2D3, ZMPSTE24, STMN3, PTRH2, CNOT9, RMDN3, LIN7C, RELB, PIP4P2, MTCH1, EDEM2,
GATAD2A, WSCD2, TTC32, CD3G, ZNF335, EIF3M, HDHD2, VAMP3, PLCG2, BCAS2, HOXB6, S100A1, USP46, GTF3C2, TTC33, HAT1, TUBB, COX15, RBBP5, NELFA, NUP153, CDC42EP4, DEPDC1B, ABHD5, GGH,
RRP1B, FBXO21, PTTG1, CTTN, CDCA7, DCAF5, NT5C, ZCCHC24, AJUBA, HELQ, KLK12, UBR5, UNC50, ZFP91, PKMYT1, MXI1, SLC8A2, SLC35F6, NDUFA1, CENPU, MARF1, ALDH1A2, ELAPOR1, ZMAT5, MED10,
NUFIP2, TPR, THNSL1, CNPY4, PLEKHM3, CD52, KRAS, PDCD4, MCUR1, NABP1, GIPC2, DRC9, CSF3, NFX1, IL40, SNX29, ZNF181, TXNIP, CBFA2T2, ABCG1, IZUMO4, SLC41A2, ZDHHC12, LRRC36, VPS13C,
FAM162A, MYH7B, MRPS18C, NCBP3, PDE12, ITGB5, IGF2BP1, PPP1R37, PCLAF, STEAP1B, PUM3, RAF1, RBM18, TOPBP1, YIF1A, RPL18, BDH1, STRADA, ZCCHC2, GPR108, POLR2A, PFN4, DCAF1, ANKS1B, FUOM,
CCNA2, CLCN5, PRKCE, HECTD4, MANF, ADGRG7, TULP2, ANXA5, AURKB, CLGN, TBC1D25, PRCC, TMEM25, RFX2, BBIP1, ILDR2, DCP1A, KDM5A, C18orf21, GALNT11, CHCHD2, ATG3, UCP2, PCBP2, CEBPE,
FKBP8, KSR1, TKT, TMCO1, TMEM219, IL10RA, BFAR, NDUFA6, NEBL, NES, HIPK1, XPNPEP3, MTMR10, MTFP1, ARID3B, MYO9B, TAF1B, CDCA5, ENSA, PRMT9, JARID2, DTL, BTF3L4, UNC45A, SGSM2,
CHCHD4, B3GALNT2, DNAAF3, CDKN2D, LMNB1, SRSF3, LYSET, ZFPM2, TSPAN31, SEC31A, MNS1, TMEM14C, KMT2D, FLNC, MYO1C, ZKSCAN8, DNAL1, RNF34, C11orf71, DCAF4, ZNF408, NOSIP, LTF, JMY, ZNFX1,
C8orf82, DCPS, SEM1, COX5B, CREG1, DEPDC7, IGHMBP2, INCA1, RPS12, ZNF551, SLC26A11, SYDE2, CCDC9B, TGFBI, HSD17B8, TM4SF19, PRR5, EIF4EBP2, PATL1, OGDH, ARMCX4, FOXA1, CFAP97, HNRNPH2, CSNK1D,
MRPL19, SLC39A6, HMGN2, TTC6, ALKBH5, ARMH3, TMSB4X, PEX3, MXRA7, SLC20A2, AP5Z1, SHOC2, MRPS10, EXD1, C1orf116, RPS20, TMEM208, YIPF3, KMT2A, ST3GAL1, TSSK3, C12orf60, OS9, LSM14B, FOXL1,
CAMKMT, RBM28, TCN2, AMBRA1, CSRNP1, IGLV6-57, OXLD1, GCSAML, RPS19BP1, AKAP3, AIRIM, IFIT3, ZNF165, E2F3, ARF1, TSPAN4, TSPAN14, MYL4, ARL2-SNX15, NEK3, VIM, ZNF442, RPS26, CCDC12, PIM3,
ZC3H8, CHIT1, HSPA8, CMAS, EXOSC6, KIF18B, TECPR1, ZNF354B, RASSF6, SOS2, GSR, RPLP2, THAP6, AFMID, HMMR, UBA2, MRPL45, EZH1, BUB1B, MYLIP, STKLD1, CLPX, DYNLT4, INO80B, CDADC1,
FLYWCH1, USP45, PRPF19, ZBTB25, DHTKD1, LYL1, NDUFS5, TMEM41A, CERS1, SNX14, EFHC2, CLASP1, KLHDC10, GTF2I, INTS7, GPI, GAS2, RFWD3, SUDS3, DYNLRB1, GLA, NFE2L3, XPA, RPL38, ROPN1L,
DENND2A, LAPTM4B, CELA2A, POLR3B, RAMAC, ZFP69, CBX7, KANSL2, MBLAC2, FANCC, RIC8A, PAICS, PNPO, SNUPN, MICALL2, EXOSC4, DHRS13, ACO1, PUS1, RIOX1, PTER, TRAP1, CBLB, IQCE, ZKSCAN4,
TRIP4, INO80C, IFI35, SLC25A12, SLC38A8, CCDC88C, TMEM11, RGS16, ARHGDIB, SCAPER, NDUFB7, COA7, SLC25A10, BIRC2, C11orf40, DYNLT2, UMAD1, RABGGTB, MED12, EPB41, STK40, TAF1A, DCAF17, WDR1, HS1BP3,
CTF1, EIF3A, ADORA3, POC5, EXOSC8, EGR3, EGR1, EIF2S2, HPGD, RELL2, ZNF788P, SLC5A2, TEF, SRSF7, SLC25A51, VTN, NT5DC1, ZFP1, PUS7L, ERAP2, EFHD2, SH2D2A, GRHPR, RRAS2, STIM1,
RBL1, PPP1R35, DAO, UBXN2A, TTC31, LCNL1, LMNB2, GP6, PKIA, ADGRG3, AFP, AREL1, FBXO34, TMBIM6, FBXL13, UGCG, MNT, KLF16, MGAT4B, FIG4, GART, RAB6A, RABGGTA, TMEM41B, UVSSA,
NME7, ADSS2, YBX1, PDE6G, TMEM185B, FITM2, GDPD4, TMC8, RNF11, SMIM10, PSMB4, ZNRF1, RHPN2, LIPT1, RBCK1, CTTNBP2, FECH, SELENOS, BYSL, CAD, DDX42, ENTPD7, SCRN2, GBE1, PCK2,
ARHGAP12, STAM, LPXN, STARD4, VPS11, DDX27, PIP4K2B, NT5DC3, ANKRD16, ATAD3B, MED21, MAP2K7, SPHK2, HNRNPR, FAM110B, NARF, CLCN7, NUP98, ICA1, MAPKAPK3, SAMM50, LRRC37A3, CA14, B4GALT7, RPL24,
CP, RAC1, SPACA9, APOBEC3B, LMO2, MRPL40, TBL3, WDSUB1, HK2, CRAMP1, CLDN23, HEXA, TIGD7, GAR1, PMVK, DYNLL2, TBX6, TSPAN16, MRPL47, BCL6B, CAMLG, TCHP, KCTD20, HDIP1, TMEM43,
LEPR, GALNT4, LAMTOR1, GLYR1, SLC35A3, SHOX2, USP28, MRPL49, TRIM21, CARF, ZNF593, CHCHD1, H1-3, HMG20A, RNF8, CNOT10, PALD1, C2CD3, ZBTB12, TRIM22, SS18L1, PDIA4, TAP1, SOS1, TTL,
RERE, ANKRD23, UBE2G1, IKZF3, RNF43, INAFM2, MAPK13, TRIM46, ADAM15, ZNF426, ZNF296, MARCKSL1, IFT38, GEMIN5, ACAT1, CYTH1, UPF3B, NAA15, OR2AT4, FBXO7, STX10, IFNAR1, GPR160, BAZ2A, ZNF319,
NEDD1, NIF3L1, BACH1, NDUFA13, CD320, MPRIP, PJA2, PTEN, UPRT, SMIM30, ADRA1A, NUDT4, MPDZ, NHERF1, KLRG1, SCRN3, SLC38A2, DNAJC27, TLR1, ANKRD17, ARMC8, SFTPA2, ZSCAN26, LITAFD, HS3ST3B1,
CENATAC, SLC27A5, PLA2G6, CIB2, DRAM2, CDC27, ORC5, PPBP, UBXN2B, TEAD3, COQ4, UQCR10, CTBP1, FUCA1, CAMTA2, RAB8A, GSTA4, FGF18, H2AZ1, CNBD2, ADRM1, ABCD3, IRX5, ZNF805, GLO1,
TUBAL3, ARHGDIA, R3HCC1L, RHOD, MAML2, H2AZ2, CASTOR2, SYNCRIP, CBX5, DNAI7, ABCA3, MPZ, SCAF4, CELF1, PTPN21, PGBD2, SPINK9, RBMX, SLC43A3, MAT2A, CDKN1B, KRABD5, ST3GAL4, RPL13A, ZDHHC4,
ATG12, PRICKLE4, LFNG, COMMD3, CENPL, NDUFA11, CISD3, ZNF367, CCSER2, ZNF275, KDM4D, SNX5, MTG1, POM121C, L3MBTL2, GFOD2, LMAN2, CNPY3, USF2, ANAPC11, LONP1, ADRA1D, FAAP24, PEX14, ELP6,
TTC23L, TGIF1, POMK, ADAT1, ALYREF, GABARAPL1, POLG, RAB3IL1, CNDP2, BRD8, SLC25A39, PAXIP1, ZC3H7A, AKAP9, FIBCD1, NUF2, ZBTB1, NOD1, DDX19A, HIF1A, ARL6IP6, MOSPD2, HSPB2-C11orf52, THAP3, ELL,
SLC26A9, MMP11, SIGLEC6, COA4, GPR137, BMI1, PIGM, RRAS, MYB, ARIH1, NONO, PLAGL2, CHURC1-FNTB, MKLN1, ZMYND8, GPR148, LRBA, SPMIP3, IQCH, EPM2AIP1, ZFYVE28, SPRY1, APAF1, EME1, ASCC2,
MBTD1, FAM187A, GMEB2, PIGY, RPS15, SBF2, LASP1, NUP133, LRRC8B, PTGER3, CACUL1, U2AF2, FAAH2, KIF20A, PTGES3L, SPATC1L, SIRT7, RPL41, TMEM127, SPSB2, GK5, DAGLA, LTO1, PHF20, ZFAND3,
LRRC23, SNAI1, CDYL, BTK, FMC1, NRBP2, CAVIN2, ANKRD36B, TSHR, XPOT, ITGA7, BLM, SACK1G, CFAP20DC, LINS1, ALG3, ZNF830, ASH2L, CYP11A1, BICDL2, ADORA2A, CREB3, PDP2, KGD4, ZBTB26,
IP6K2, ZNF585A, TNRC6C, SEPSECS, FAM114A2, SREBF2, COPS9, MAPK3, SH3GL3, C4orf46, ADSL, FUT4, NCDN, OLFML3, SKA1, POLR3E, OSGIN2, NIPSNAP3A, TSLIG1, DCTN5, STXBP3, DDX39B, RUFY3, CCAR1, FOSL2,
SLC10A4, RGS9BP, AGA, SLAIN2, TBC1D7, EHF, SDHAF4, REX1BD, SSBP2, TMEM9, USP42, MIA2, ATXN1L, HNRNPUL2, BMP2K, DYNLT2B, NOL4L, SVBP, HAS3, SUCNR1, SEC63, ZNF566, PPIL2, PLK3, POLN,
SEMA6C, ALOX12, SKP2, PDGFB, TPRKB, EZH2, ARRDC3, B4GAT1, WDR55, ANKRD33, PRSS35, BLVRA, TMEM129, GDPGP1, PRPF3, RSPH6A, TLN2, CNOT8, COMMD7, NUP155, GFY, ATXN2L, ALG1L1P, PLEKHA2, CSPP1,
EGFL7, AVPI1, RMND5B, B4GALNT1, NUMA1, ZNF771, PCNP, PLCH1, ARFGEF2, ABCA7, CDKAL1, SUN2, H2AC20, COA6, DPY19L3, GPR35, IFI6, ZNF548, PARL, CPA6, SLC22A23, CEP57, SEMA4A, GPATCH4, PSPH,
ZBTB11, ESPL1, CCT4, TRIM25, GNG5, ATP13A4, DEXI, MAGI1, SLC27A2, BRCA1, IFITM2, ZNF687, PDCD6, ESAM, BBLN, SEMA7A, MAP4K3, LRRC61, CZIB, YLPM1, UBQLN4, RCN2, ZNF74, KCNK5, LRTOMT,
KDM1B, NCOA5, NUP85, NR4A3, HNRNPU, DNAAF1, CPAP, SNRNP35, SETD5, NFKBIL1, KIF14, ATP6V1C1, LRP1, H2AC11, SCAF11, JAK1, INPPL1, ZNF321P, DAD1, ARL1, PJVK, PDCD5, TP53, RBM12, ATIC,
ALG11, APLNR, DSCR4, ULK4, ABTB2, EEF2, MCM7, KRTAP5-10, OPRL1, DHX29, ZNF84, RO60, SLC16A1, SLC12A8, ZNF839, MRPL46, CHCHD7, EXD3, ARHGAP42, OXSM, ERN1, ELOVL6, IBA57, DPY30, KIF16B,
DOT1L, ZNF304, SERP1, ODAD4, TIMM22, GOLGA5, ZNF77, ELOVL2, DELE1, CEP44, TM9SF1, TAMM41, MTA2, ALDOA, AGPS, TRIM7, PSCA, PHTF2, TARS2, LRP2BP, PSMB7, RBM15, RPLP0, MTHFS, ZNF347,
FOSL1, CAND1, FOXO3, CRAT, LARS1, FBXW9, HESX1, BCL7C, TMED1, TRMT13, ZDHHC6, LCA5, RIOK1, MAN2B2, RASSF1, HMGXB4, UBL5, ZNF35, TCERG1, FKBP7, CHD1, RIGI, VARS1, CWC25, NGLY1,
SLC27A4, DERPC, TTC34, ANKRD9, SPG11, ZNF250, CEBPG, ANXA1, THAP8, PTK2B, CCNB2, CUTA, ELOF1, ABHD14B, FAU, EHMT1, EED, TNPO3, CENPS, DSE, AP3B1, FKTN, VPS45, CTSZ, GDF1,
PPOX, ZNF598, BTG2, RPL26, HMGN4, HOMER2, SLC25A44, MFF, RC3H1, PRPF18, GTF2A1, SLC2A12, SNRPE, TENT5A, CSNK1G2, CFAP298-TCP10L, DDIT3, BIRC6, NIPSNAP3B, TBC1D15, ZCCHC7, ZSCAN25, GSE1, CPOX, SELENOH,
SUPT3H, RBM39, NFE2L1, IDUA, WDR36, PRDX6, AQP11, LZIC, AP3S2, MAN2A1, HSPA1B, RPS27, ABHD13, EFCAB5, SLC6A19, ZNF391, AGPAT2, DUXB, PIGO, SNRPA, ALG8, RAB3GAP2, NRARP, MTRF1L, LCMT2,
NME3, ZNF630, LRIG2, POLE2, ALG2, RNF166, ZNF79, MAP2K5, TIGD1, PTOV1, CEACAM21, SCAF8, SMIM12, IL13RA1, ZFP36L2, RABGAP1, GSKIP, TBX1, GMPPA, NAE1, THAP9, FAM3A, RPAP3, RND1, LEAP2,
CDH24, LRP3, GPR137C, ZNF585B, SESN2, ELSPBP1, UCP3, LHX6, H4C1, ZNF646, ATP6V0A1, GPT2, DDX50, LHPP, FSBP, RHOBTB3, QPCTL, PHC3, TFR2, FOXN2, ATP5F1D, HSPA4, FAM178B, HDAC5, MYBPHL,
CHD2, NOLC1, SPMIP8, HHEX, ETFB, ZNF33B, MRPL35, MYG1, NDUFC2, ABCB6, PLCB2, MCAT, CNOT4, UBE2D3, SRSF4, VWA1, NHP2, EHBP1L1, PPM1H, AFG2A, PKM, UROS, SOCS4, AATF, TMX4,
MAPK14, GTF3C1, TBP, HNRNPF, OTUD1, NUP62, COX7A2, RNASEH1, DLX4, LAGE3, LYZ, DSCR8, CDKN3, SF3B3, POGLUT2, LRRC63, G0S2, B4GALT1, ANKRD13D, ZNF358, ACP5, ATM, NEMP1, KMT5C, NUP50,
CCDC171, OSTF1, RAD9A, KCNJ11, CKS1B, CALM2, RUFY2, PITPNM1, VPS26A, PTMA, WDR11, MAD2L1BP, NTMT1, TMCO6, RTN4R, RNF138, C19orf47, ANAPC16, RBM38, LRRC8D, SRP68, ISG15, OBSL1, USF1, NEK9,
HLTF, OGA, S100PBP, KLLN, ACAA1, SEPTIN8, WEE1, RNF220, TLN1, TCF7, MED22, NIT2, TRAJ23, SLC9A8, PCBD2, VPS52, NUDT1, FGF2, ICE2, YWHAQ, TMEM98, AUNIP, ARL14EP, KCNE5, DDX59,
SDSL, WWOX, ZC3HC1, KIF18A, ZNF668, MRPL17, NSUN3, DBT, ACLY, RIPK1, ZBED4, ZNF526, DR1, ZSCAN23, PFN2, ADGRV1, SPATA2, ZFP91-CNTF, TK2, CASP10, OPN1SW, VCPKMT, TBC1D23, RAB2B, SAXO5,
MRGBP, MRPL36, SACK1D, ALDH16A1, ZNF706, IDH2, WDR62, RFC3, ZSCAN30, SS18L2, CAMK2D, PLXDC1, TTBK2, TMEM51, HLF, NKAIN4, DEPDC5, C3orf38, PRELID1, GAS2L3, SKA3, ISOC1, MAGOH, GOPC, ANKIB1,
SPIRE2, ESD, ACBD6, COG7, ATF7IP, DHX34, EAF1, ZNF841, MED31, LRRC59, STK17B, NBR1, KCNIP2, UBFD1, AKAP8L, RYBP, NME2, TUFT1, RRP9, THOC2, TPRN, SETD1B, ARL4A, PUS7, ACHE,
C2orf92, GTF2A2, RPL37, SLC50A1, PDSS1, SNRNP27, RAB42, ADAMTS14, USF3, CILP, PPP6R3, ZNF514, SPACA6, MRPS7, ARID5B, MCCC2, KIAA1328, SRP54, MLXIP, BCAT1, PRKCQ, CASP9, TMEM63A, VPS37C, KDM2B,
PPP2R1B, DDX31, SAMD11, ITK, RC3H2, KBTBD4, OLA1, CNNM3, RPL10A, RGS5, VSIR, DIDO1, EPS15, RRP8, PRUNE1, IER5, EIF2B4, ATL3, FBXO33, ERMN, PLA2G12A, KEAP1, RPLP1, RMC1, LRRC56,
FDPS, CTR9, PSMC1, MBD2, PSMD7, ORC2, INPP5F, DDOST, UGGT1, ACAP3, BRK1, CALCRL, IGLV10-54, BNIPL, SUPT7L, NCOA3, ZFR, SNX19, VPS8, SETMAR, CAMSAP2, FAM180B, ALDH1A1, PPP1R8, LATS2,
ZSCAN21, TWNK, USP6NL, RRP15, FASTKD5, KLHL4, C17orf100, LRRC8C, RELL1, APOC2, NTRK1, SMDT1, ETV6, UBR3, ZNF785, PFKFB1, SMIM10L1, CAPN5, SDF2, PRR3, STEEP1, CUEDC2, ATG5, SNF8, FHIP1B,
PTPN18, KAT2B, YDJC, C10orf53, ODR4, SMPD2, TOR1AIP1, POU4F1, LAMP2, MRPS14, ACTR5, HIRA, SCD, KCNC3, UTP18, SMARCE1, DIAPH3, CAPZB, PKN1, TRMT10C, KPNB1, PHF10, ARPC3, PTS, TMEM187,
SDAD1, MED15, USP30, TOPORS, ASF1B, NEK1, TMEM106B, HNRNPK, FANCM, BEST1, SLC67A1, CLCN3, RIPK2, RACK1, RGP1, KHSRP, MADCAM1, TRIM68, DSC2, BCL6, ZNF594, SND1, STAT1, ARL6IP5, CKLF-CMTM1,
SEC24A, ZFAND1, KIF13A, ZNHIT3, CSTPP1, RAB29, ARMC10, IL18RAP, MCU, FAF1, ZER1, TMEM182, KDELR2, MTRFR, LRRC57, C11orf91, VPS26B, CIB1, DGAT1, GADD45A, TAF12, AGO3, BRD2, BORCS6, DAZAP1,
TMEM222, GSTCD, GFPT1, DNAJC14, FBXO17, KLHL20, CLN6, LRIF1, DUSP23, H2AC6, TRAIP, HAUS8, HOXC5, VTI1A, NDUFAB1, MPG, C5orf22, HNRNPA1, SMIM7, APOE, PPP4R3B, TMEM140, CALM3, SSBP4, CBX1,
JUNB, CCDC32, NOP53, TRIM27, CELSR3, RPL35, NAA30, SAMD10, PSMC4, LMF2, HEATR3, ZNF823, TMC7, HNMT, TLNRD1, ZC3H3, SPRYD3, IGBP1, DMTF1, PCNX4, HSPE1-MOB4, AOPEP, UBTF, TMED7, HMGB1,
GMFB, WDR18, CCDC15, SERINC1, CEP85L, IRAK4, ZBED8L, CCSAP, PNPLA7, RNF19A, OR10S1, ALDH1B1, ALDH4A1, MTHFD2L, TRAK1, TGFB2, MAN2C1, NLE1, FBXO6, ABHD14A, IMMT, SLC45A3, AQP8, CFP, RFPL4B,
ATP5F1B, EDN1, MAP3K5, XTBD1, AP1S2, PCDHGA4, PSMG4, SF3B6, ITPR1, LSM4, MDH1, H2AC4, HSPBP1, RPSA, TMEM183A, RALGPS2, FAM220A, SLC6A6, TBXAS1, RHAG, RPTOR, PPM1F, TCEANC2, ASCC3, TSLIG2,
C1orf74, TNFAIP8, FAM133B, CCL2, MTBP, BOP1, ZNF721, THRAP3, ITGB1BP1, SYVN1, MEGF9, UBR4, FBXO5, SLC30A9, IRF1, CDC42SE1, NKIRAS1, CCDC142, MON2, ERF, UBXN1, C6orf120, SMARCA5, DCLRE1A, ZNF644,
SLC25A28, FAM222A, GTF2IRD1, VTA1, ZFAND2A, TOR1B, GTF3C3, SRSF5, GARRE1, KTI12, LNPK, REEP3, RAD51C, ENC1, FMNL3, ZNF251, PIAS1, EIPR1, DGKD, C3orf52, GAPDH, SGPL1, PIK3R2, GDF11, SNX27,
CERS5, KBTBD2, KATNBL1, GORAB, ZNF879, RBKS, CPNE2, USP48, CHKA, SLC12A2, SPDYC, PXK, CGB2, NETO2, ZBTB4, SLC25A5, NMNAT1, DDX51, FBXO30, MAP3K14, GPBP1L1, GLG1, CYCS, RANBP6, ITM2A,
AP1AR, PSAP, GNA12, KBTBD8, SETDB1, SAP30, ZNF432, LSG1, R3HDM2, GID8, ANKLE2, SNPH, SULT6B1, SEPTIN9, SLC60A2, CSTA, CBX4, CENPI, CXCL12, TENT2, MFGE8, LITAF, SLC25A33, SLC33A2, IDE,
MEX3B, KLF1, STK4, SUMO2, EFCAB7, NDFIP2, STT3B, CFAP97D1, FUS, LIFR, RNF38, ITSN2, SWT1, IMPDH2, AK9, MTERF4, SGO2, MICAL2, ZC3H12C, ACER3, MED23, CFAP69, KPNA4, GLS, GNB1,
BRIP1, ESPNL, VAMP8, VWA7, EXOC2, ZNRF2, FUNDC2, DENND4A, MADD, ARHGEF11, CEP350, HDAC8, ZNF449, SLC30A6, UBE2Q1, KMT2C, VCF2, DUSP3, LSM14A, LRP10, SIRT6, FOXP4, APOBEC3C, BOD1, YJU2B,
DONSON, NDUFA10, ZNF280B, RTBDN, EXOC3, CYB561D1, NR2F6, SNX22, BTF3, GCLM, NCSTN, TBC1D2, MIB1, APOM, RAVER2, SPPL2A, TRIM6-TRIM34, KDM3A, ARHGEF10, MBD6, DNAJB12, TERF2IP, CAB39, XRN1, CLASP2,
CNIH1, FAHD2A, THOC1, CMTR2, SMG9, TP53BP1, ZCRB1, TMEM175, GRPEL2, LIG3, HK1, SMARCD2, SYNGAP1, DLG2, ITPKC, TMEM138, EMC1, PTPRS, ATP11B, UBE2M, NEK11, CUL1, VPS37D, TOMM20L, FTSJ1

Transcription factor: SOX6 (SRY-box transcription factor 6)
